Disease: cryptorchidism
Species: Xenopus laevis
Database: Alliance of Genome Resources disease annotations
Description: A developmental defect in which a TESTIS or both TESTES failed to descend from high in the ABDOMEN to the bottom of the SCROTUM. Testicular descent is essential to normal SPERMATOGENESIS which requires temperature lower than the BODY TEMPERATURE. Cryptorchidism can be subclassified by the location of the maldescended testis.
Identifier: DOID:11383
Synonyms: Abdominal Cryptorchidism; Bilateral Cryptorchidism; Cryptorchidism, Unilateral Or Bilateral; Cryptorchism; Inguinal Cryptorchidism; Undescended Testes
Parent terms: is a disorder of sexual development; is a testicular disease
Child terms with annotated genes: 3MC syndrome 2 (1); frontonasal dysplasia 2 (2)
Evidence codes: IEA electronic annotation

Associated genes (7):
- gata4.L (GATA binding protein 4 L homeolog): implicated via orthology, IEA based on GATA4 (Hsa)
- rxfp2.L (relaxin family peptide receptor 2 L homeolog): implicated via orthology, IEA based on RXFP2 (Hsa)
- hoxd13.L (homeobox D13 L homeolog): implicated via orthology, IEA based on HOXD13 (Hsa)
- hoxd13.S (homeobox D13 S homeolog): implicated via orthology, IEA based on HOXD13 (Hsa)
- ar.L (androgen receptor L homeolog): implicated via orthology, IEA based on AR (Hsa)
- rxfp2.S (relaxin family peptide receptor 2 S homeolog): implicated via orthology, IEA based on RXFP2 (Hsa)
- gata4.S (GATA binding protein 4 S homeolog): implicated via orthology, IEA based on GATA4 (Hsa)

Further genes annotated to more specific terms (3):
- alx4.L (ALX homeobox 4 L homeolog)
- colec11.L (collectin subfamily member 11 L homeolog)
- alx4.S (ALX homeobox 4 S homeolog)
